UPIDOSIN
Homo sapiens, Probes & Drugs

Targets (7):
- ADRA1A (adrenoceptor alpha 1A): inhibitor, antagonist; biochemical pActivity 9.6; cellular pActivity 9.47
- ADRA1B (adrenoceptor alpha 1B): antagonist; biochemical pActivity 7.8; cellular pActivity 8.41
- ADRA1D (adrenoceptor alpha 1D): modulator, antagonist; biochemical pActivity 7.8; cellular pActivity 8.82
- ADRA2A (adrenoceptor alpha 2A): biochemical pActivity 7.48
- ADRA2B (adrenoceptor alpha 2B): biochemical pActivity 7.48
- ADRA2C (adrenoceptor alpha 2C): biochemical pActivity 7.48
- HTR1A (5-hydroxytryptamine receptor 1A): cellular pActivity 8.23
